Nef Mediated CD8 Down-regulation
Homo sapiens, Harmonizome dataset Reactome Pathways 2024

Link: https://reactome.org/PathwayBrowser/#/R-HSA-182218
Set type: pathway
Association: protein-pathway associations from curated pathways
Measurement: association by literature curation

Genes (7):
ATP6V1H, AP2M1, CD8B, AP2S1, AP2A2, AP2B1, AP2A1
